# protein-L-histidine N-tele-methyltransferase activity

Organism: Rattus norvegicus
Source: Gene Ontology annotations
Aspect: molecular function
Evidence codes: IBA biological aspect of ancestor; IDA direct assay; IEA electronic annotation; ISO sequence orthology; ISS sequence or structural similarity

Catalysis of the reaction: L-histidyl-[protein] + S-adenosyl-L-methionine = N(tele)-methyl-L-histidyl-[protein] + S-adenosyl-L-homocysteine.

Genes annotated directly (2):
- Mettl18 (methyltransferase 18, RPL3 N3(tau)-histidine): enables, IEA; ISS; IBA; ISO
- Setd3 (SET domain containing 3, actin N3(tau)-histidine methyltransferase): enables, IDA PMID:30526847; IEA; IBA; ISO

Identifier: GO:0018064
Synonyms: peptidyl-histidine N-methyltransferase activity
Parent terms: is a N-methyltransferase activity; is a protein methyltransferase activity; is a S-adenosylmethionine-dependent methyltransferase activity
